Organism: Candida albicans SC5314
Source: Gene Ontology annotations
Aspect: molecular function
Evidence codes: IEA electronic annotation

Genes annotated directly (1):
- PMA1 (H(+)-exporting P2-type ATPase): enables, IEA

GO term: proton binding
Binding to proton.
Identifier: GO:1901691
Synonyms: hydrogen ion binding
Parent terms: is a cation binding
